podosome
Homo sapiens, Harmonizome dataset COMPARTMENTS Curated Protein Localization Evidence Scores

An actin-rich adhesion structure characterized by formation upon cell substrate contact and localization at the substrate-attached part of the cell, contain an F-actin-rich core surrounded by a ring structure containing proteins such as vinculin and talin, and have a diameter of 0.5 mm. (Gene Ontology, GO_0002102)

Set type: cellular component
Association: protein-cellular component associations by integrating evidence from manual literature curation
Measurement: association by literature curation

Genes (14):
- SH3PXD2A (SH3 and PX domains 2A)
- SVIL (supervillin)
- BIN2 (bridging integrator 2)
- LPXN (leupaxin)
- HNRNPK (heterogeneous nuclear ribonucleoprotein K)
- KIF9 (kinesin family member 9)
- SH3PXD2B (SH3 and PX domains 2B)
- DBNL (drebrin like)
- FERMT3 (FERM domain containing kindlin 3)
- VCAM1 (vascular cell adhesion molecule 1)
- ADAM8 (ADAM metallopeptidase domain 8)
- ACTR3 (actin related protein 3)
- TPM4 (tropomyosin 4)
- PTPN12 (protein tyrosine phosphatase non-receptor type 12)
